locomotory behavior
Danio rerio, ZFIN single-gene phenotypes, by affected structure or process

The specific movement from place to place of an organism in response to external or internal stimuli. Locomotion of a whole organism in a manner dependent upon some combination of that organism's internal state and external conditions.

Identifier: GO:0007626
Synonyms: behavior via locomotion; locomotion in response to stimulus; locomotory behavioral response to stimulus; locomotory behaviour; locomotory behavioural response to stimulus
Parent terms: is a behavior
Child terms with annotated genes: adult locomotory behavior (3); larval locomotory behavior (93); locomotion involved in locomotory behavior (47); turning behavior (1); locomotory exploration behavior (17); swimming behavior (174); locomotor rhythm (8)
Aspect: biological process

Genes whose perturbation gives this phenotype (86):
- ache (acetylcholinesterase (Yt blood group)): (disrupted) WT + MO1-ache ZDB-PUB-210128-18; (disrupted) ache<sb55/sb55> ZDB-PUB-020107-3; (arrested) ache<sb55/sb55> ZDB-PUB-020107-3
- adgrg6 (adhesion G protein-coupled receptor G6): (decreased speed) WT + MO2-adgrg6 ZDB-PUB-130610-60
- adgrl3.1 (adhesion G protein-coupled receptor L3.1): (increased process quality) AB/EKW + MO1-adgrl3.1 ZDB-PUB-120418-4; (increased process quality) AB/EKW + MO2-adgrl3.1 ZDB-PUB-120418-4
- ap4s1 (adaptor related protein complex 4 subunit sigma 1): (increased frequency) ap4s1<zf3882/zf3882> (AB) ZDB-PUB-231002-178
- arhgef7b (Rho guanine nucleotide exchange factor 7b): (decreased occurrence) arhgef7b<m292/m292> ZDB-PUB-181127-78
- atp13a2 (ATPase cation transporting 13A2): (process quality) AB + MO1-atp13a2 ZDB-PUB-121121-18
- atp6v0e1 (ATPase H+ transporting V0 subunit e1): (process quality) atp6v0e1<ucd6/ucd6> ZDB-PUB-171020-5
- cables1 (Cdk5 and Abl enzyme substrate 1): (process quality) AB/TU + MO1-cables1 + MO4-tp53 ZDB-PUB-110103-18; (process quality) AB/TU + MO1-cables1 ZDB-PUB-110103-18
- cbfb (core-binding factor subunit beta): (disrupted) AB/TU + MO2-cbfb ZDB-PUB-100719-23
- clx: (disrupted) clx<tj244/tj244> ZDB-PUB-970210-20
- cyp20a1 (cytochrome P450 family 20 subfamily A member 1): (increased rate) TL + MO1-cyp20a1 ZDB-PUB-160209-9
- dbh (dopamine beta-hydroxylase (dopamine beta-monooxygenase)): (decreased process quality) dbh<ct806/ct806> ZDB-PUB-150917-6
- dio3b (iodothyronine deiodinase 3b): (decreased occurrence) WIK + MO1-dio3b ZDB-PUB-140402-2
- dmd (dystrophin): (process quality) dmd<ta222a/ta222a> ZDB-PUB-210407-47; (decreased occurrence) dmd<ta222a/ta222a> ZDB-PUB-180921-12
- dnase2 (deoxyribonuclease 2, lysosomal): (decreased process quality) dnase2<nii3/nii3> ZDB-PUB-210527-2
- dpm1 (dolichyl-phosphate mannosyltransferase subunit 1, catalytic): (process quality) AB + MO2-dpm1 ZDB-PUB-160614-13
- dpm2 (dolichyl-phosphate mannosyltransferase subunit 2, regulatory): (process quality) AB + MO2-dpm2 ZDB-PUB-160614-13
- dpm3 (dolichyl-phosphate mannosyltransferase subunit 3, regulatory): (process quality) AB + MO2-dpm3 ZDB-PUB-160614-13
- ednraa (endothelin receptor type Aa): (process quality) ednraa<tj262/tj262> (AB) ZDB-PUB-190301-5
- eya1 (EYA transcriptional coactivator and phosphatase 1): (disrupted) eya1<tc257e/tc257e> ZDB-PUB-970210-20; (disrupted) eya1<to15b/to15b> ZDB-PUB-970210-20; (disrupted) eya1<tm90b/tm90b> ZDB-PUB-970210-20
- fkrp (fukutin related protein): (decreased occurrence) fkrp<uab203/uab203> (AB) ZDB-PUB-180921-12
- fmr1 (fragile X messenger ribonucleoprotein 1): (increased rate) fmr1<hu2787/hu2787> ZDB-PUB-130410-24
- gdnfa (glial cell derived neurotrophic factor a): (decreased process quality) ot80Tg + CRISPR1-gdnfa + CRISPR2-gdnfa + CRISPR3-gdnfa + CRISPR4-gdnfa + CRISPR5-gdnfa (AB) ZDB-PUB-200626-10
- gle1 (GLE1 RNA export mediator): (decreased process quality) gle1<hi4161aTg/hi4161aTg> ZDB-PUB-120227-8
- glt8d1 (glycosyltransferase 8 domain containing 1): (decreased process quality) AB + MO1-glt8d1 ZDB-PUB-190228-9
- grxcr1a (glutaredoxin and cysteine rich domain containing 1 a): (decreased spatial extent of a process) grxcr1a<b1259/b1259> ZDB-PUB-181101-9
- hmgn1b (high mobility group nucleosome binding domain 1b): (decreased occurrence) WT + MO2-hmgn1b ZDB-PUB-190925-13
- katnal2 (katanin p60 subunit A like 2): (decreased process quality) katnal2<zf3701/zf3701> ZDB-PUB-220813-3
- kcnj10a (potassium inwardly rectifying channel subfamily J member 10a): (process quality) WT + MO2-kcnj10a ZDB-PUB-160930-12; (process quality) TL + MO1-kcnj10a ZDB-PUB-130402-14
- kei: (disrupted) kei<tj229f/tj229f> ZDB-PUB-970210-20; (disrupted) kei<ts242a/ts242a> ZDB-PUB-970210-20; (disrupted) kei<tc242a/tc242a> ZDB-PUB-970210-20; 2 more
- kif15 (kinesin family member 15): (process quality) AB + MO2-kif15 ZDB-PUB-220405-11
- lrrk2 (leucine-rich repeat kinase 2): (increased occurrence) lrrk2<zf2079/zf2079> ZDB-PUB-180303-10
- lrsam1 (leucine rich repeat and sterile alpha motif containing 1): (arrested) TL + MO2-lrsam1 ZDB-PUB-111027-44; (arrested) TL + MO1-lrsam1 ZDB-PUB-111027-44
- map3k20b (mitogen-activated protein kinase kinase kinase 20b): (decreased process quality) map3k20b<zf4005/zf4005> (AB) ZDB-PUB-230712-35
- megf10 (multiple EGF-like-domains 10): (disrupted) WT + MO1-megf10 ZDB-PUB-120301-21; (disrupted) WT + MO4-megf10 ZDB-PUB-120301-21; (disrupted) WT + MO3-megf10 ZDB-PUB-120301-21; 1 more
- mtc: (disrupted) mtc<ta221/ta221> ZDB-PUB-970210-20
- mtm1 (myotubularin 1): (decreased occurrence) WT + MO1-mtm1 ZDB-PUB-110429-5; (disrupted) AB + MO4-mtm1 ZDB-PUB-130710-122
- mtmr12 (myotubularin related protein 12): (disrupted) AB + MO2-mtmr12 ZDB-PUB-130710-122
- necab2 (N-terminal EF-hand calcium binding protein 2): (decreased process quality) necab2<s4301/s4301> ZDB-PUB-220802-2
- nomo (nodal modulator): (decreased process quality) nomo<zf3952/zf3952> ZDB-PUB-240123-5; (increased rate) nomo<zf3952/zf3952> ZDB-PUB-240123-5
- npc1 (Niemann-Pick disease, type C1): (process quality) npc1<ihb334/ihb334> ZDB-PUB-180614-18; (process quality) npc1<ihb335/ihb335> ZDB-PUB-180614-18
- npl (N-acetylneuraminate pyruvate lyase (dihydrodipicolinate synthase)): (decreased process quality) WT + MO1-npl ZDB-PUB-181221-1
- nr3c2 (nuclear receptor subfamily 3, group C, member 2): (increased process quality) nr3c2<ca402/ca402> ZDB-PUB-181230-3
- nup88 (nucleoporin 88): (decreased occurrence) nup88<sa2206/sa2206> (AB) ZDB-PUB-181215-9
- oprk1 (opioid receptor, kappa 1): (process quality) WT + MO1-oprk1 ZDB-PUB-191212-36; (process quality) WT + MO2-oprk1 ZDB-PUB-191212-36
- otofa (otoferlin a): (decreased process quality) SPF 5-D + MO2-otofa ZDB-PUB-150115-17
- otofb (otoferlin b): (decreased process quality) SPF 5-D + MO1-otofb ZDB-PUB-150115-17
- otog (otogelin): (disrupted) otog<tg238c/tg238c> ZDB-PUB-970210-20; (disrupted) otog<ti230c/ti230c> ZDB-PUB-970210-20; (disrupted) otog<tw224/tw224> ZDB-PUB-970210-20; 14 more
- otop1 (otopetrin 1): (disrupted) otop1<tm317d/tm317d> ZDB-PUB-970210-20
- park7 (parkinson protein 7): (decreased process quality) park7<zf3397/zf3397> ZDB-PUB-200830-6
- parp3 (poly (ADP-ribose) polymerase family, member 3): (decreased occurrence) WT + MO1-parp3 ZDB-PUB-110131-18
- per1b (period circadian clock 1b): (increased process quality) per1b<sus001Tg/sus001Tg> ZDB-PUB-150213-3
- per2 (period circadian clock 2): (disrupted) per2<sus002/sus002> ZDB-PUB-150324-1
- pink1 (PTEN induced kinase 1): (decreased process quality) pink1<zf3398/zf3398> ZDB-PUB-200830-6
- pnpo (pyridoxamine 5'-phosphate oxidase): (increased process quality) AB + MO1-pnpo ZDB-PUB-191017-6
- prok2 (prokineticin 2): (occurrence) prok2<ct842/ct842> ZDB-PUB-170627-12
- qrfp (pyroglutamylated RFamide peptide): (increased occurrence) qrfp<ct815/ct815> ZDB-PUB-160213-15
- rapgef1a (Rap guanine nucleotide exchange factor (GEF) 1a): (process quality) AB + MO1-rapgef1a ZDB-PUB-210410-8; (process quality) AB + MO2-rapgef1a ZDB-PUB-210410-8
- rest (RE1-silencing transcription factor): (increased process quality) rest<sbu29/+> ZDB-PUB-160909-3
- rgs4 (regulator of G protein signaling 4): (decreased frequency) TU + MO4-rgs4 ZDB-PUB-121016-35
- sacs (sacsin molecular chaperone): (decreased process quality) sacs<irc1/irc1> ZDB-PUB-210828-33
- sah: (disrupted) sah<tq251e/tq251e> ZDB-PUB-970210-20
- scn1laa (sodium channel, voltage-gated, type I-like, alpha): (process quality) scn1laa<sa1674/sa1674> (TL) ZDB-PUB-170112-7
- scn1lab (sodium channel, voltage-gated, type I like, alpha b): (process quality) AB + MO2-scn1lab ZDB-PUB-150513-4; (process quality) scn1lab<s552/s552> ZDB-PUB-160130-8; (increased occurrence) scn1lab<s552/s552> (TL) ZDB-PUB-170422-8; 3 more
- sin3b (SIN3 transcription regulator family member B): (process quality) sin3b<sbu65/sbu65> ZDB-PUB-170830-2
- slc12a2 (solute carrier family 12 member 2): (disrupted) slc12a2<to27d/to27d> ZDB-PUB-090731-6
- slc18a2 (solute carrier family 18 member 2): (increased occurrence) TL + MO1-slc18a2 ZDB-PUB-180609-1
- slc1a2b (solute carrier family 1 member 2b): (disrupted) slc1a2b<tk57/tk57> ZDB-PUB-111122-26; (disrupted) WT + MO1-slc1a2b ZDB-PUB-111122-26
- slc30a10 (solute carrier family 30 member 10): (process quality) slc30a10<zju12/zju12> ZDB-PUB-170712-13
- slc6a3 (solute carrier family 6 member 3): (process quality) slc6a3<zf3173/zf3173> ZDB-PUB-190724-18
- slincr: (decreased occurrence) WT + MO1-slincr ZDB-PUB-170408-7
- smyd1b (SET and MYND domain containing 1b): (decreased process quality) smyd1b<zf340/zf340> ZDB-PUB-110823-10; (decreased process quality) WT + MO4-smyd1b ZDB-PUB-110823-10; (decreased process quality) WT + MO5-smyd1b ZDB-PUB-110823-10
- snap25a (synaptosome associated protein 25a): (increased process quality) snap25a<sbu82/sbu82> ZDB-PUB-160909-3
- snap25b (synaptosome associated protein 25b): (increased process quality) snap25b<sbu83/sbu83> ZDB-PUB-160909-3
- stxbp1a (syntaxin binding protein 1a): (process quality) stxbp1a<s3000/s3000> (WIK) ZDB-PUB-160311-4
- tardbpb (TAR DNA binding protein b): (disrupted) WT + MO1-tardbpb ZDB-PUB-091215-41; (having decreased processual parts skeletal muscle contraction) WT + MO1-tardbpb ZDB-PUB-091215-41; (disrupted) WT + MO1-tardbpb ZDB-PUB-210128-18
- tdp1 (tyrosyl-DNA phosphodiesterase 1): (decreased process quality) tdp1<sh475/sh475> ZDB-PUB-210131-4
- th (tyrosine hydroxylase): (increased occurrence) TL + MO6-th ZDB-PUB-180609-1
- tmie (transmembrane inner ear): (disrupted) WT + MO1-tmie ZDB-PUB-080324-3
- tph2 (tryptophan hydroxylase 2 (tryptophan 5-monooxygenase)): (increased occurrence) tph2<ct817/ct817> ZDB-PUB-190701-4
- tuba8l3 (tubulin, alpha 8 like 3): (process quality) tuba8l3<j115e1/j115e1> ZDB-PUB-100811-9
- tunar (TCL1 upstream neural differentiation-associated RNA): (decreased process quality) WT + MO1-tunar + MO2-tunar + MO3-tunar ZDB-PUB-140509-3
- uba5 (ubiquitin-like modifier activating enzyme 5): (disrupted) AB + MO1-uba5 ZDB-PUB-160823-7
- ube3d (ubiquitin protein ligase E3D): (decreased process quality) TU + MO2-ube3d ZDB-PUB-200403-152; (decreased process quality) TU + MO1-ube3d ZDB-PUB-200403-152
- vwa1 (von Willebrand factor A domain containing 1): (process quality) vu19Tg + CRISPR5-vwa1 + CRISPR6-vwa1 ZDB-PUB-210210-6
- wup: (disrupted) wup<tj241b/tj241b> ZDB-PUB-970210-20

Further genes annotated to more specific terms (291):
extl3 pex2 atp2a1 unm_tz309 samhd1a zfyve26 pip4k2aa bhlhe40 ogg1 ezh2 sncgb cln8 opa1 fktn dyrk1aa unm_ty204 gba2 thnsl2 camk1gb unm_tf41b dhrs12la unm_tm90d itgb1b nfixa smn1
cnr2 pomt1 insm1a uqcc6 kcnh4a spi myo18aa ccdc78 ttn.2 gabra1 ypel3 bch abcb6a dcc buf pld1b rbfox1 zwa actn2b auts2a lingo1b cox7a1 vars1 nup50 disp1
cep192 tbk1 unm_tc244d unm_tc319 unm_p34thbd gba1 unm_tm276d degs1 pdhb f11r.1 dagla lmna ddc abcd1 mir3906 dag1 appb gja5b tp53 tfg neb ncoa3 cacna1da znf271 lrp5
pcdh15a ttn.1 fapz vrk1 fus bag3 scn8aa mitfa slc26a2 unc45b pol unm_tp94g cpt1b cntn1b phox2bb slco1c1 myo7aa optn cyfip2 ints1 unm_tz272 pkd2l1 dmrt3a rb1 tcf7l2
fgfr1a myrf ghrl pgap3 unm_tf228 ca6 slp kcnma1a cct5 hdc lmod3 maoa foxp2 col6a1 unm_te252 mmut psd2 dus rfc2 unm_tc246c tango2 ugdh unm_tm271b nr1d1 cars1
zgc:92360 pglyrp5 aldh7a1 mkxa aanat2 atoh7 unm_tl226b clp1 linc-epb41l4a zc4h2 msi1b tdo unm_tj254 tur unm_th242f nmur3 gli2a ryr1b sox32 pde4d chd7 wir sash1a dnm2a foxo4
adora1b pomk dscaml1 mecp2 nos1 cfdp1 cln3 sfpq unm_tg248c hsp90aa1.1 desma sum syngap1b shank3b grm8b snap29 epm2a unm_tf47 actc1b nmu nr3c1 glra1 robo3 spg11 ruz
unm_tb222c pmm2 musk csm kcnma1b arhgef10 trpm7 ca8 tlcd3ba mgat1b crhr1 ap1s1 rtn4ip1 tmod4 tmem132e unm_tt215 micall2b unm_tg280d hcn2b gad1b dlat unm_tw222 psen1 abhd12 unm_tm110a
flii mib1 lpar3 lsm7 tpp1 vps16 slc16a2 depdc5 fbxo32 fignl1 tectb zgc:100846 sne nde1 clrn1 tshba sml prdm14 selenon stub1 vapb mah shank2b shank3a tnni2a.4
ap1b1 sncb lepa ngly1 myo18ab adora2aa unm_tc226c unm_tu238 col22a1 reep1 adgrg1 unm_tu254 pacsin1b oxtra clpb cdh23 syn3 sky klc2 npvf chm setd5 zdhhc17 atcaya unm_tq221b
chata slw cobl sgcd cacna1ab lama2 prdm1a oxt sqstm1 ik tbc1d23 slc44a4 nexmifa shha unm_tk219c tsc2 emilin1a irf2bpl ctns nipsnap1 gpx3 smyhc1 itga7 tnnt2a bsx
wwc1 unm_tu227 nr4a2b unm_ts299a disc1 hem pcdh19 msrb3 slm atm surf1 atp7a lamb2 dnaaf4 unm_tt254b abcc9
